Organism: Homo sapiens
Source: DGIdb

Targets (6):
- HTR1F (5-hydroxytryptamine receptor 1F): agonist; GuideToPharmacology, TEND, TdgClinicalTrial
- HTR1B (5-hydroxytryptamine receptor 1B): agonist; ChEMBL, GuideToPharmacology, TEND, TTD, TdgClinicalTrial
- HTR4 (5-hydroxytryptamine receptor 4): TEND
- HTR1E (5-hydroxytryptamine receptor 1E): agonist; GuideToPharmacology
- HTR1D (5-hydroxytryptamine receptor 1D): agonist; ChEMBL, GuideToPharmacology, TEND, TTD, TdgClinicalTrial
- HTR1A (5-hydroxytryptamine receptor 1A): agonist; GuideToPharmacology, TdgClinicalTrial

Compound: ZOLMITRIPTAN
